# Esomeprazole Action Pathway

Organism: Homo sapiens
Source: PathWhiz, Enrichment Map gene sets

Genes (10):
- ATP4A (ATPase H+/K+ transporting subunit alpha)
- ATP4B (ATPase H+/K+ transporting subunit beta)
- CA1 (carbonic anhydrase 1)
- CCKBR (cholecystokinin B receptor)
- CHRM3 (cholinergic receptor muscarinic 3)
- CLIC2 (CLIC family member 2)
- GAST (gastrin)
- HRH2 (histamine receptor H2)
- SST (somatostatin)
- SSTR4 (somatostatin receptor 4)

Identifier: PW000315
